# negative regulation of termination of RNA polymerase II transcription, poly(A)-coupled (GO:2000805)

Organism: Homo sapiens
Source: miEAA, GO Annotations indirect mature

microRNAs (20):
- hsa-miR-92a-3p
- hsa-miR-877-3p
- hsa-miR-29b-3p
- hsa-miR-16-5p
- hsa-let-7b-5p
- hsa-miR-331-3p
- hsa-miR-25-3p
- hsa-miR-5692b
- hsa-miR-6829-5p
- hsa-miR-374a-5p
- hsa-miR-4508
- hsa-miR-6090
- hsa-miR-655-3p
- hsa-miR-17-3p
- hsa-miR-369-3p
- hsa-miR-744-5p
- hsa-miR-185-3p
- hsa-miR-5692c
- hsa-miR-374c-5p
- hsa-miR-374b-5p
